MALE REPRODUCTIVE GLAND
Homo sapiens, Enrichr library TISSUES Experimental 2025

Set type: genes or proteins expressed in a tissue or cell type
Resource: https://tissues.jensenlab.org/Search

Genes (1177):
PROK1, CANX, TMEM178A, PLA2G10, PROKR2, DRD4, CHI3L2, MTCH1, RHOC, PPIAL4A, CRY1, NPIPA9, AKAIN1, GSTA4, MS4A6E, EIF3G, COL9A1, MS4A14, TSSK6, HSPA8, SPDEF, CCDC47, SFTPA2, SMPX, FKBP5,
B4GALNT2, DCTN2, SLC6A14, KTN1, SUPT16H, NRP1, FIP1L1, ATP5ME, GKAP1, XKRX, DNAJB1, PCID2, MARCHF8, TMBIM4, TP53TG3F, RTP2, RRM1, CCAR1, CALHM1, CDC42BPB, GTF2I, MYF5, GTF3C1, VRK1, RFPL4A,
RPS18, USP17L21, DDX46, SUGP2, CLEC4C, KLRC4, RFWD3, RECQL, USP17L15, KRT84, AHCYL1, NPIPA8, OR2K2, ERP44, USP21, TMEM235, ACSL3, ATAD2, UAP1, ENTPD8, NPM1, ACSS1, ATL3, KRT6B, BRS3,
OIT3, FUS, PLAAT5, G2E3, CLEC3A, BUB1, CACYBP, KLHL14, YTHDC1, DDX20, SARNP, DDX42, CEP70, HNRNPLL, GOLGA2, DHX38, WDR35, WAPL, APOH, ENAH, KHDC3L, ATP1B1, TRIP12, ZBED11, PRL,
IDH1, GCM2, TMEM244, SLMAP, RBBP8NL, ATRAID, HBE1, NODAL, AKR1B15, PGRMC1, CTXN2, ZMYND12, DDAH2, GABRR2, QARS1, RAB18, TM4SF5, TGM5, OVCH1, HMX2, NAP1L4, UPF2, ZNF395, CD160, PRDM8,
ARCN1, ERLIN1, RBM34, AARS1, SAMD15, SLITRK3, CAPZB, CPSF2, SRRM2, GSTA5, TMEM184A, CRIPTO, RPS4X, LRPPRC, TPM2, CDK1, ATP6V0A1, NFXL1, URI1, TUFM, DEK, DLL3, NEFM, SRSF4, FNDC3A,
PSME3, BCL2L10, CPNE3, SLC52A2, VIM, ATIC, TTC12, LYPD2, CYP11A1, LARP1, RHOXF2, NUMA1, USP39, KRT12, CSE1L, RPS11, NUP155, DRD1, GSG1, YBX3, NHLH1, PRR33, DPPA3, SPESP1, FOXH1,
USP7, VPS26A, VAT1, NFS1, SAMD8, NELFE, VCL, CAVIN3, GARIN1B, BOD1, MYOD1, ST13, HTR1E, SPECC1L, PABPC3, UMAD1, PLET1, GSR, SAE1, PRR32, HSP90AA1, UPK3A, PACS1, XRCC6, COX6B2,
CLRN1, GPR83, CIRBP, HOXA13, SEZ6L, PRKAR2B, GPR139, SRRM1, RANBP1, H1-2, CREBL2, LRPAP1, SEC23A, RNF20, MAG, CLRN3, SEC11A, IDH3A, ANGPTL1, WARS1, PRPF6, ATXN10, CDC37, OTOR, KCNJ15,
STX18, ALDH9A1, EEF2, NUP205, HNRNPU, PIP4K2B, EFTUD2, RAET1E, EIF5, DNAJB11, MLEC, CALHM3, KDM3B, SEC63, PRAME, PPP1R36, ZCCHC14, ITGA1, KIF2A, LACTB2, LZTFL1, SMARCE1, UBALD2, TMEM167B, ITGB6,
HMGB1, FUBP3, ILF3, CBX1, PSMB11, MED13L, NUP93, PCBP1, PCSK4, TXNRD2, LARP1B, GABRB1, KANK2, FLOT1, RACGAP1, CTNNA1, MGAT4D, PRKDC, CYP21A2, KANSL3, RPS8, PCMTD2, KCNG4, ADAM29, LARP4B,
S100A13, TTC21A, CNOT12, DNAJA1, CREBRF, FSD2, SLC3A2, INTS3, TGM4, FTO, RANGAP1, GSTA1, NKAIN3, PAF1, CXCR2, LHFPL5, NUB1, NPIPA5, EXOC1, GRM1, TOMM34, SFMBT1, KRT78, ZNF837, PRRC2A,
COLEC10, KIF3A, CKAP5, TRAPPC8, MSGN1, RABGAP1, HBZ, PAM16, PBRM1, TRAP1, SH3BP1, TAF15, IFNB1, AQR, H1-1, FDFT1, MAP1S, WASHC5, BEX3, FMN1, RAN, SAMD7, GK2, NAE1, APOE,
LEUTX, ADAT3, MIOS, CCR9, PABPC1, ZNF544, TNFSF14, SMARCA2, FBXL5, CEP43, ENDOV, MORN2, SF3B2, KLK4, PRPSAP1, ASTL, H3-5, USP5, ZNF488, AADACL2, F9, OAZ1, OTOL1, PSMC3, FUBP1,
IGSF8, HNRNPK, RWDD3, BAZ1B, IDI1, USP44, LRIT2, MDM4, PSMC1, COPB2, MRGPRD, CENPT, SF3A1, EIF4G3, GPR21, ACE2, DUSP22, ELAVL1, ATG3, NR1H4, SPARCL1, PROKR1, PATE2, KPNB1, RALY,
KCNJ6, DRP2, AP3D1, ADAMTS20, LRRC59, NRTN, FOXN1, PNRC2, IRS4, OR1K1, OLA1, TMEM233, ZBTB44, H2BC5, SMARCA4, TMPRSS13, ABHD16A, CATSPERE, SEPTIN10, PMPCB, XRN2, OXSR1, KRT18, ACAP3, NOP56,
APMAP, PTCD3, ABTB1, SLC4A9, OR4C3, KCTD20, CUL3, DHCR24, CLPSL2, THAP5, AKAP12, CHCHD3, EXOC3, OR10Q1, DDX39B, NYAP2, MTMR2, KRT33B, SF3A2, DYNC1LI2, PCNT, ZRANB2, CAPRIN1, CORO6, UBE4A,
IL36RN, PDCD7, SUPT5H, LRTOMT, DDX4, KRT24, GRPEL1, GABRE, ETS1, CYP51A1, BCLAF1, MTOR, IQCK, ZMYM2, SPRY3, FKBP8, LILRA5, EIF3CL, WNK1, MARCHF10, LRP11, HNRNPA1L2, CCDC93, WDR90, CCDC188,
PSMD2, SART3, UBTF, RNF207, HBD, SPAG9, GLOD5, RTP5, ABCF1, RPN2, GPR152, DPM1, RALGPS2, PPP4R3A, APOA5, BRD2, TAF13, SLC38A4, TLX3, LGI1, RTRAF, OR2AK2, RSRC2, KRTAP21-1, ATP6V0E1,
TXNL4A, TNFRSF1A, POLR2B, AHSA1, EIF3F, GART, OTX2, CCIN, DYNC1H1, HNRNPA2B1, LRRC4C, RPL5, U2SURP, SHE, CCRL2, KRTAP23-1, KIF5C, ARFGEF2, APPBP2, CHD4, RIT2, LGSN, GPR3, DHX8, GOT2,
HMGCR, ZNF816-ZNF321P, NPSR1, APOL5, SCN1A, SBNO1, TOP2A, VCP, CNTN5, OAZ3, PRRG3, TSPAN32, BCAP29, HDAC2, DEPP1, NAA80, COX6A2, CFAP298, KCNK17, MYO9A, GLG1, SCARB2, PPP1R7, COL19A1, GIT2,
NFE2L1, KCNQ3, KCNJ10, CATSPERZ, TLR9, SF3A3, SERPINB6, PMCH, TOPBP1, KRT3, SMARCC2, CCT5, MS4A10, ANKS1A, ARL8B, DNMT1, TLN1, IMPA1, DQX1, ASXL2, TAAR1, AKIRIN2, MNS1, DEFB130B, AKIRIN1,
NPEPPS, SEMG1, RPS6KL1, LAPTM4B, PDE6A, USP47, TREML4, GOLGA4, KRT71, SHTN1, SPDL1, NLRP12, RTN4, NIPBL, ZNF843, FAM120AOS, ARL15, RFPL4AL1, C1QL3, MAGED1, QKI, CDC73, CCT4, SMC3, KRT1,
TTLL12, IAH1, KIF3B, NSUN2, CKMT1A, EXOC5, KCNK16, RBM25, HLTF, PRR35, WNT7A, TMPRSS11D, MOK, CASP5, RNF19A, ARHGAP5, PRSS53, NPIPA2, HADHA, GSPT1, RSL1D1, MC5R, KPNA2, RGPD2, MMP1,
SAFB, HNRNPA3, ZC3H18, RIPPLY2, SPDYC, GARS1, NDUFS1, CEBPZ, AP1G1, YBX1, GFPT1, PSME4, RGPD5, N4BP3, DSTN, CYP27C1, LMAN1, ILF2, TMEM129, OR8U3, AGTR2, RBM44, RAB2A, TAGLN2, PRKAR2A,
DDX24, FSCN2, LOC100288966, NKX6-3, SNRNP200, GDI2, NDRG1, SRSF6, CALCR, ARGLU1, PCSK9, DHX16, LGI3, NKTR, ALYREF, SHCBP1L, PFN1, GLYATL2, UBR4, RTP3, CDC42BPA, H2AP, NCOA5, COPS4, SKOR1,
CNN1, PHACTR3, NDUFA10, DPRX, OR6K3, SMIM34, OR1S2, CCT3, RTCA, OR4C5, SOD1, CDH8, ATP5F1A, SPRYD3, PSMC5, POGZ, MRPL34, CWH43, GTF2F1, EIF2S1, PPIB, PDCD6IP, TARP, SEPTIN14, KRT38,
PRELID1, LAMA5, CAPN10, PBK, PCARE, RSPH10B, LRRC19, CORO1C, USP17L10, KARS1, IFT81, GOLGA8F, GARIN6, PITPNB, PPP1R8, GCC2, GOLGB1, RUVBL2, OR51G1, KRT28, FXR1, DNAJC22, PSMB1, RBM5, ADGRG3,
TSPAN5, TSACC, PCNX1, RFPL1, PEBP1, NELFA, PER3, CST9, IL22RA2, CABYR, RAD21, GLRX3, AADACL4, NUP50, CREM, SLC6A20, WDR5, LSM14B, YWHAZ, ATP5PD, KHDRBS1, SLC50A1, CCER1, C4A, DYNLL2,
KHSRP, FANCI, TMPRSS11B, PRELP, NUDC, ATP6V1B2, ZNF638, TMEM167A, EDAR, ACAA2, XDH, DNAJC2, SAFB2, OR56B4, GOLGA8G, CYP17A1, UBXN7, ABHD8, GZMH, STX7, CPE, KRTAP3-3, BIRC6, SCTR, SERF1B,
NUPR1, SLURP1, NAA60, PRR23B, TMT1A, AMDHD1, SRSF1, PRKAR1A, RHBDL1, FXR2, TCEAL4, ECHS1, RRN3, SMARCD2, DYNLT5, MS4A6A, TCFL5, PTPRR, BARHL1, OLFM4, EFNA2, MEP1A, FAM111B, CACNG7, HDGFL3,
ZNF217, KCTD8, INSYN2B, ARID2, CXXC5, PLAAT2, GLYATL3, THSD7B, USO1, ELP3, UPK1B, PCYT2, OR51F2, KRT77, HSF4, CCPG1, OR1B1, MANF, TAS2R60, PSPC1, RPS10, WEE2, DGCR8, BIRC7, MDH2,
PSMD11, LDHAL6B, OAT, OR11H1, OR10G3, PET100, APPL2, SMC6, OR10A7, CEACAM21, HCRT, HDGF, CPSF7, CLTC, TAS2R42, IER3, OCIAD1, CCKBR, RPS7, PIK3C2A, MDC1, MRGPRG, ACRBP, ECH1, SREBF2,
ZDHHC19, SEM1, NONO, CTSD, PTBP1, TSG101, HNRNPH3, ZNF280A, UHMK1, PRR13, CBX5, RAB11A, NAP1L1, ZNF80, CFAP299, DLGAP5, MPHOSPH8, DDB1, PLGLB2, KCNJ1, CCL23, BFSP2, VAPA, COBLL1, ZMAT4,
ABCG5, FEM1B, STMN1, PSMC2, TBX10, TKTL1, HSPA5, HUWE1, RASGRP4, SIN3A, TNXB, PCCB, LYAR, ACTL6A, LENEP, GPBP1, AHCY, HDGFL2, CABP5, HSP90B1, TMEM151A, HNRNPM, IGF2R, ECI2, STK31,
HAL, CYB5R3, OR10S1, AP2B1, HNRNPAB, KRTAP3-2, CCDC6, P4HB, PRKACG, FAM220A, HNRNPH2, CLPTM1, SCRG1, SERBP1, PPP4R1, OR4K1, SP7, HSPA1L, DCTN1, HSPA1B, DEAF1, HYAL3, HAS2, PPP6R1, RNF17,
FFAR3, LKAAEAR1, PIWIL2, SRI, PDS5B, SF3B3, MYEOV, FKBP3, ANP32B, CYB5R2, UNC93A, HSPA4L, ERP29, CAPN12, SDF4, NME2, TRAK1, PRDM12, EIF3L, DCC, SPDYE3, KRT27, STAC2, ASMT, CCT7,
ADIPOR1, SETD3, EIF3M, RPS14, DEFB126, OR4X2, FOLH1, UBA2, RAB21, MT1F, VPS35, NUCB1, TDRKH, RPL6, UBA3, MTMR4, SQSTM1, RBM22, MICB, HSPA9, KIF2C, GABRA4, HTATSF1, EXOC7, HNRNPD,
CERT1, GPR62, LRRC53, ATP13A4, SCGB2B2, GNPAT, IFNL3, RBM26, ZNF804A, OTUD4, KPNA1, LRP8, DDX17, SSRP1, WDR82, TBL2, USP17L18, PPM1G, IL25, SUN2, PLSCR5, SNAPC3, DAZAP2, CABP7, BMP3,
CLOCK, ADGRF4, AREL1, FAF2, PAX4, SMC5, DHX9, GLB1L3, RPS19, SCAP, LINGO4, ZNF497, KCNJ14, ACBD3, ZNF165, NOXO1, CASP14, AHCTF1, OR6C6, CCNP, KRT37, ZDHHC12, GFM1, KRT25, SLC25A28,
SLC9A4, HPDL, SRRT, CUL4A, YBX2, PRR23C, F7, CCDC42, MRPL12, SLC35A4, KLF11, SGO2, OR51M1, DCAF6, IFIT1B, RAD23B, OR56B1, KYAT3, OR6B1, FGF17, ADGRE3, PAFAH1B1, LHX5, TNPO1, RTF1,
ITPRID2, CCDC7, PLK2, ATP6V1A, UCN, AK2, RAP1B, FOXB1, SMIM10, NCAN, KRT6A, PCDH18, LANCL1, HOXB13, COPRS, RFPL2, SPARC, CPSF6, AMN, PPA1, PNRC1, MIOX, TPI1, LAP3, USP8,
H2AC12, PSMD4, H2BW2, CMAS, SLC26A1, KRT2, OCRL, MMS19, KRT26, H1-0, ERV3-1, CYP3A5, NUCKS1, MED13, HSPA1A, ARL4A, OR1S1, DNAJA2, MRGPRE, TAGLN3, CAB39, IRX6, NOBOX, JAZF1, DDX23,
RTN4R, ROBO3, SMCHD1, DHCR7, OR1Q1, BCAS2, LPAR5, MAGED2, KERA, ADAMTS14, AOX1, AP1B1, OR8S1, USP11, EIF2S3B, TPP2, OR4D5, CLPX, CMTR1, USP9X, USH1G, TMC3, GTF3A, CDSN, GSTA2,
NEB, NELFCD, SECISBP2, UIMC1, H1-6, MAGEB5, JHY, PNN, RBM12, HNRNPL, HACD3, UQCRFS1, AKAP8L, FAM53C, MAP4, HSP90AB1, HARS1, ALKBH5, PKM, ARID4B, SMCO2, JKAMP, S100Z, KRT36, ALDH4A1,
TARDBP, ZFR, OTOS, ECPAS, MTREX, API5, TM9SF3, RANBP3, PRMT5, ZBED5, TDRD6, PKP1, ACADM, ITIH2, IFT122, OR2M4, CCAR2, SLC6A16, GPR173, PCCA, FAM13B, TMEM132D, NECTIN3, MCIDAS, BLCAP,
NDUFA8, LRRTM1, LFNG, FAM181A, THUMPD1, KLF10, IPO11, ADNP, THRAP3, C1QL2, HNRNPF, UCN3, KPNA6, ETS2, FFAR4, G3BP1, CHRNA2, SLC22A24, TMEM114, ASCL4, PRPSAP2, FBXO32, NUP98, DHX36, KRTAP22-2,
ALDH6A1, RBM14-RBM4
